Organism: Homo sapiens
Source: Enrichr library BioPlex 2017
Set type: proteins that physically interact with the named protein or belong to its complex
Resource: http://bioplex.hms.harvard.edu/

Genes (49):
- ANKRD39 (ankyrin repeat domain 39)
- ARMC5 (armadillo repeat containing 5)
- BTBD1 (BTB domain containing 1)
- BTBD10 (BTB domain containing 10)
- COPS2 (COP9 signalosome subunit 2)
- COPS3 (COP9 signalosome subunit 3)
- COPS4 (COP9 signalosome subunit 4)
- COPS5 (COP9 signalosome subunit 5)
- COPS6 (COP9 signalosome subunit 6)
- COPS7A (COP9 signalosome subunit 7A)
- COPS7B (COP9 signalosome subunit 7B)
- DCUN1D1 (defective in cullin neddylation 1 domain containing 1)
- ENC1 (ectodermal-neural cortex 1)
- GPS1 (G protein pathway suppressor 1)
- IBTK (inhibitor of Bruton tyrosine kinase)
- KBTBD2 (kelch repeat and BTB domain containing 2)
- KBTBD4 (kelch repeat and BTB domain containing 4)
- KBTBD6 (kelch repeat and BTB domain containing 6)
- KBTBD7 (kelch repeat and BTB domain containing 7)
- KCTD10 (potassium channel tetramerization domain containing 10)
- KCTD13 (potassium channel tetramerization domain containing 13)
- KCTD2 (potassium channel tetramerization domain containing 2)
- KCTD20 (potassium channel tetramerization domain containing 20)
- KCTD3 (potassium channel tetramerization domain containing 3)
- KCTD6 (potassium channel tetramerization domain containing 6)
- KCTD9 (potassium channel tetramerization domain containing 9)
- KLHL10 (kelch like family member 10)
- KLHL11 (kelch like family member 11)
- KLHL15 (kelch like family member 15)
- KLHL18 (kelch like family member 18)
- KLHL2 (kelch like family member 2)
- KLHL20 (kelch like family member 20)
- KLHL21 (kelch like family member 21)
- KLHL22 (kelch like family member 22)
- KLHL23 (kelch like family member 23)
- KLHL24 (kelch like family member 24)
- KLHL25 (kelch like family member 25)
- KLHL26 (kelch like family member 26)
- KLHL27 (kelch like family member 27)
- KLHL28 (kelch like family member 28)
- KLHL36 (kelch like family member 36)
- KLHL42 (kelch like family member 42)
- KLHL7 (kelch like family member 7)
- KLHL8 (kelch like family member 8)
- LRRC42 (leucine rich repeat containing 42)
- NUDCD3 (NudC domain containing 3)
- RHOBTB3 (Rho related BTB domain containing 3)
- TNFAIP1 (TNF alpha induced protein 1)
- ZNF444 (zinc finger protein 444)

Gene list: CUL3
